Organism: Mus musculus
Source: Mouse Genome Informatics, Mammalian Phenotype annotations of single-gene genotypes

Genes whose perturbation gives this phenotype (4):
- Ace (angiotensin I converting enzyme): Ace<tm9Keb>/Ace<tm9Keb> PMID:21115616
- Agt (angiotensinogen): Agt<tm1Afu>/Agt<tm1Afu> PMID:7989296; Agt<tm1Afu>/Agt<+> PMID:7989296; Agt<tm1Unc>/Agt<+> PMID:7708716; 2 more
- Atp6ap2 (ATPase, H+ transporting, lysosomal accessory protein 2): Atp6ap2<em1Nira>/Y PMID:33890822
- Tgfb1 (transforming growth factor, beta 1): Tgfb1<tm1Mki>/Tgfb1<tm1Mki> PMID:23503843

Phenotype: decreased circulating angiotensinogen level
less than normal concentration of the serum globulin formed by the liver that is cleaved by renin to form angiotensin I
Identifier: MP:0006376
Synonyms: reduced circulating angiotensinogen level
Parent terms: is a abnormal circulating angiotensinogen level; is a decreased circulating protein level
